# ZNF486 (zinc finger protein 486)

Organism: Homo sapiens
Source: ChEA3 tissue library, breast
Content: genes co-expressed with the factor in samples of this tissue

Co-expressed genes (300):
ZNF826P, GTF2IP7, ZNF626, ZNF506, ZNF554, LRRC57, ZNF716, ZNF677, TMEM266, NLRP12, ZNF347, ZNF154, ZNF665, TMEM116, ZNF793, CA5A, NME6, HAP1, AGBL4, SLC25A34, ZNF383, CTD-3088G3.8, MDS2, MPV17L, ZNF570,
ZNF439, NPHP1, XPNPEP3, EIF1AY, ZNF844, RPS6KA5, ZNF43, ZNF674, CYB5R5, ZNF713, ZNF708, ZNF549, ZNF396, ZNF264, IGHVII-20-3, RP1-296G17.3, ZNF850, SLC19A4P, BCL2L14, ZNF556, CHN2, VSIG1, GPR82, RP11-124D2.7, CTB-134H23.3,
CCDC38, PSMD10P2, IDO2, RP11-308D16.2, CRX, ATP1A4, OLA1P3, RP11-169L17.3, CTD-2245F17.3, SLC35E3, PNLIPRP1, ZBTB25, C2orf92, PLCXD1, ZNF605, MTO1, ZFP14, SPN, ZNF684, ZNF8, SEC14L6, ZNF430, SLC14A2, NPFFR1, SIGLEC8,
RP1-217P22.2, RP11-58E21.1, MORN3, ZNF329, RP11-339B9.1, AC156455.2, BNIP3P28, AP006285.1, AP006285.2, RP11-231P20.2, ZNF568, TCERG1L, CNKSR3, MRPS17P1, RP11-307A17.2, ZNF829, WDR31, AGO3, ANKRD45, ZNF283, DAND5, SLC15A1, METTL2B, RP11-266I3.1, ZNF345,
GTF2IRD2, LHFPL5, HOPX, AC110926.4, ZNF321P, PRR19, ATP6V0A2, ZNF562, ART4, C5AR2, IFT20, SAG, KCNG4, AC012454.4, HYKK, KCTD19, CERS5, PCDHGA6, NMNAT1, RILPL2, CNBD2, SLC16A10, ZNF726, ZNF766, MC2R,
LRRC19, SLC35A3, CCL16, LAIR1, CFAP221, WHAMM, SLC25A16, ST8SIA5, RP11-111M22.2, ZNF738, CHST6, SLC7A14, SCAI, SMIM31, HINFP, MYOZ3, GABPB2, ZNF891, AL354828.2, ZNF93, SMAD2, SLC36A2, TNNT2, LRIG2, LRTOMT,
BCLAF3, AL354828.1, TMEM236, CYP4V2, TCF23, TCEANC2, DRAXIN, CCNB3P1, RNF125, UNGP1, CRIPTO3, NANOG, HYAL4, MS4A10, RASEF, ZNF662, SLC52A1, MTFMT, MAPKAPK5, KIR3DX1, ZNF558, PKD1L2, RP11-820K3.3, DACT3, NOS2P3,
RILPL1, INO80C, ZNF69, PSPN, GALR1, PDE12, CNR2, ZNF675, DCDC1, AP005901.1, RP13-580B18.1, EFCAB11, ZNF483, OLAH, RP11-77H9.1, ZNF528, TRIM73, TSPAN10, TERB1, FOXL2NB, UQCRHL, OR7D2, MSANTD1, C2orf81, ELMOD1,
TPTE2P2, CHST12, RP11-2I17.1, IZUMO1, GEMIN6, TBC1D3B, FAM153B, RP11-586D19.1, THAP6, ZNF835, SBF2, ATP1B4, AC074141.3, RP11-1016B18.1, CFAP92, ZNF681, DNAL1, NSRP1, ACBD7, MOGAT3, RP11-15G8.1, AICDA, MRLN, ZNF876P, SLC24A4,
PCDH11Y, NLGN4Y, PAAF1, CCDC144CP, ATCAY, DNM1P34, KLRD1, CASP16P, ZNF619, KCNJ5, CRLF3, ZNF419, CRPPA, ZNF714, CATSPERG, TMIGD2, PGA3, PCDHGA8, CORIN, PROSER3, GATD1, LASP1NB, SLC9A7P1, FRRS1L, UPB1,
ACOT11, ZKSCAN3, AC111200.2, HSPE1P10, FCAR, HELB, RP11-452D2.2, CCDC62, ZNF440, RP11-444E17.6, CCDC158, CTD-2521M24.4, ZNF230, C8orf34, LRRC2, LRRC37A7P, PBOV1, PEAK1, ASPA, LRRC74B, MPLKIP, DAPK2, KIF6, ZIM3, SNX29P2,
FGF13, PPP5D1P, RP11-849H4.2, GPALPP1, ZNF791, DPY19L2P2, CCDC125, AC105339.1, WDR93, SSTR2, ZNF774, TMEM192, CSPG4P12, LRP2BP, CFLAR, SLC26A8, FBXO48, PATE4, RP11-10O17.1, HRH4, LRRC36, RSPH3, CACNB4, CD180, CTC-281F24.3
